# achondrogenesis type II

Organism: Homo sapiens
Source: Rat Genome Database disease ontology annotations
Evidence codes: EXP inferred from experiment; IAGP association of genotype and phenotype; ISS sequence or structural similarity

An achondrogenesis that has material basis in mutations in the COL2A1 gene which results in underdeveloped lungs, hydrops fetalis, a prominent forehead and abnormal ossification of the located in vertebral column or located in pelvis.

Genes annotated directly (1):
- COL2A1 (collagen type II alpha 1 chain): EXP from CTD PMID:7741714; IAGP from ClinVar; IAGP from OMIM; 17 more

Identifier: DOID:0080056
Synonyms: ACG2; achondrogenesis, Langer-Saldino type; achondrogenesis type 2; achondrogenesis type 2 or hypochondrogenesis; chondrogenesis imperfecta; Langer-Saldino achondrogenesis
Parent terms: is a autosomal dominant disease; is a achondrogenesis; is a achondroplasia
